Organism: Homo sapiens
Source: Enrichr library ClinVar 2025
Set type: genes associated with a disease
Resource: https://www.ncbi.nlm.nih.gov/clinvar/

Genes (9):
- TERT (telomerase reverse transcriptase)
- MUC5B (mucin 5B, oligomeric mucus/gel-forming)
- SFTPA1 (surfactant protein A1)
- NKX2-1 (NK2 homeobox 1)
- ABCA3 (ATP binding cassette subfamily A member 3)
- RTEL1 (regulator of telomere elongation helicase 1)
- BMP1 (bone morphogenetic protein 1)
- SFTPA2 (surfactant protein A2)
- SFTPC (surfactant protein C)

Gene set: INTERSTITIAL LUNG DISEASE
